abnormal tail morphology
Xenopus tropicalis, Xenbase phenotype annotations

Any unspecified morphological anomaly of the tail, such as, for example, abnormal shape or colour.

Identifier: XPO:0102358
Synonyms: abnormal morphology of tail

Genes whose perturbation gives this phenotype (61):
- ap1m2 (adaptor related protein complex 1 subunit mu 2): morpholino injection PMID:17112317
- ap2m1 (adaptor related protein complex 2 subunit mu 1): morpholino injection PMID:17112317
- atosa (atos homolog A): morpholino injection PMID:17112317
- bmp4 (bone morphogenetic protein 4): morpholino injection PMID:17112317
- calhm2 (calcium homeostasis modulator 2): morpholino injection PMID:17112317
- ccdc174 (coiled-coil domain containing 174): morpholino injection PMID:17112317
- cdc42 (cell division cycle 42): morpholino injection PMID:17112317
- cdx1 (caudal type homeobox 1): morpholino injection PMID:17112317
- cep295 (centrosomal protein 295): morpholino injection PMID:17112317
- chn2 (chimerin 2): morpholino injection PMID:17112317
- creld1 (cysteine rich with EGF-like domains 1): morpholino injection PMID:37947183; CRISPR PMID:37947183
- dctn2 (dynactin subunit 2): morpholino injection PMID:17112317
- dlg1 (discs, large homolog 1): morpholino injection PMID:17112317
- dmd.1 (dystrophin, gene 1): morpholino injection PMID:17112317
- dock7 (dedicator of cytokinesis 7): morpholino injection PMID:17112317
- dync1i2 (dynein, cytoplasmic 1, intermediate chain 2): morpholino injection PMID:17112317
- dync2h1 (dynein, cytoplasmic 2, heavy chain 1): morpholino injection PMID:17112317
- dynlt1 (dynein light chain Tctex-type 1): morpholino injection PMID:17112317
- ext1 (exostosin glycosyltransferase 1): morpholino injection PMID:17112317
- fgfr4 (fibroblast growth factor receptor 4): morpholino injection PMID:17112317
- fzd7 (frizzled class receptor 7): morpholino injection PMID:17112317
- fzd8 (frizzled class receptor 8): morpholino injection PMID:17112317
- hap1 (huntingtin-associated protein 1): morpholino injection PMID:17112317
- kdm2a (lysine (K)-specific demethylase 2A): morpholino injection PMID:17112317
- klf11 (KLF transcription factor 11): morpholino injection PMID:17112317
- lhx1 (LIM homeobox 1): morpholino injection PMID:17112317
- mau2 (MAU2, sister chromatid cohesion factor): morpholino injection PMID:17112317
- msx1 (msh homeobox 1): morpholino injection PMID:17112317
- ncaph2 (non-SMC condensin II complex subunit H2): morpholino injection PMID:17112317
- nipbl (NIPBL, cohesin loading factor): morpholino injection PMID:17112317
- nodal3 (nodal homolog 3, gene 1): morpholino injection PMID:17112317
- pard3b (par-3 family cell polarity regulator beta): morpholino injection PMID:17112317
- pinx1 (PIN2 (TERF1) interacting telomerase inhibitor 1): morpholino injection PMID:17112317
- prdm1 (PR domain 1): morpholino injection PMID:17112317
- prkci (protein kinase C iota): morpholino injection PMID:17112317
- skida1 (SKI/DACH domain containing 1): morpholino injection PMID:17112317
- smad1 (SMAD family member 1): morpholino injection PMID:17112317
- smad2 (SMAD family member 2): morpholino injection PMID:17112317
- smad9 (SMAD family member 9): morpholino injection PMID:17112317
- spice1 (spindle and centriole associated protein 1): morpholino injection PMID:17112317
- tbx3 (T-box 3): morpholino injection PMID:17112317
- tbxt (T-box transcription factor T): morpholino injection PMID:17112317
- tbxt.2 (T-box transcription factor T gene 2): morpholino injection PMID:17112317
- tgif1 (TGFB induced factor homeobox 1): morpholino injection PMID:17112317
- tgif2 (TGFB induced factor homeobox 2): morpholino injection PMID:17112317
- timm29 (translocase of inner mitochondrial membrane 29): morpholino injection PMID:17112317
- tp53 (tumor protein p53): morpholino injection PMID:17112317
- traf7 (TNF receptor associated factor 7): morpholino injection PMID:37043537; CRISPR PMID:37043537
- trmt61a (tRNA methyltransferase 61A): morpholino injection PMID:17112317
- tsg101 (tumor susceptibility 101): morpholino injection PMID:17112317
- ubn2 (ubinuclein 2): morpholino injection PMID:17112317
- ubtd2 (ubiquitin domain containing 2): morpholino injection PMID:17112317
- wnt11b (wingless-type MMTV integration site family, member 11B): morpholino injection PMID:17112317
- wnt8a (Wnt family member 8A): morpholino injection PMID:17112317
- ywhab (tyrosine 3-monooxygenase/tryptophan 5-monooxygenase activation protein beta): morpholino injection PMID:17112317
- ywhae (tyrosine 3-monooxygenase/tryptophan 5-monooxygenase activation protein epsilon): morpholino injection PMID:17112317
- ywhah (tyrosine 3-monooxygenase/tryptophan 5-monooxygenase activation protein eta): morpholino injection PMID:17112317
- ywhaq (tyrosine 3-monooxygenase/tryptophan 5-monooxygenase activation protein theta): morpholino injection PMID:17112317
- zfp160 (zinc finger protein 160): morpholino injection PMID:17112317
- znf326 (zinc finger protein 326): morpholino injection PMID:17112317
- zup1 (zinc finger containing ubiquitin peptidase 1): morpholino injection PMID:17112317
